cytidylyltransferase activity
Mus musculus, Gene Ontology annotations

Catalysis of the transfer of a cytidylyl group to an acceptor.

Identifier: GO:0070567
Parent terms: is a nucleotidyltransferase activity
Child terms with annotated genes: choline-phosphate cytidylyltransferase activity (2); ethanolamine-phosphate cytidylyltransferase activity (1); phosphatidate cytidylyltransferase activity (3); CCA tRNA nucleotidyltransferase activity (1); N-acylneuraminate cytidylyltransferase activity (1); D-ribitol-5-phosphate cytidylyltransferase activity (1); keto-deoxynonulosonic acid (KDN) cytidylyltransferase activity (1); CCACCA tRNA nucleotidyltransferase activity (1)
Aspect: molecular function
Evidence codes: IEA electronic annotation; ISO sequence orthology; ISS sequence or structural similarity

Genes annotated directly (1):
- Crppa (CDP-L-ribitol pyrophosphorylase A): enables, IEA; ISS; ISO

Further genes annotated to more specific terms (8):
Pcyt2, Cmas, Trnt1, Cds2, Tamm41, Pcyt1b, Cds1, Pcyt1a
